Organism: Rattus norvegicus
Source: Gene Ontology annotations
Aspect: biological process
Evidence codes: IDA direct assay; IEA electronic annotation; ISO sequence orthology; ISS sequence or structural similarity

Genes annotated directly (5):
- Slc28a2 (solute carrier family 28 member 2): involved in, ISO
- Slc29a1 (solute carrier family 29 member 1): involved in, ISS; IEA; ISO
- Slc29a2 (solute carrier family 29 member 2): involved in, IDA PMID:9353301; ISS; IEA; ISO
- Slc29a3 (solute carrier family 29 member 3): involved in, ISS; ISO
- Slc29a4 (solute carrier family 29 member 4): involved in, IEA; ISO

GO term: adenosine transport
The directed movement of adenosine, adenine riboside, into, out of or within a cell, or between cells, by means of some agent such as a transporter or pore.
Identifier: GO:0032238
Parent terms: is a nucleoside transport
